Organism: Homo sapiens
Source: Enrichr library DisGeNET
Set type: genes associated with a disease
Resource: https://www.disgenet.org

Genes (17):
FOXC2, INSR, RHOA, CCN2, FOXF1, PIM1, EPO, WT1, GATA4, FREM1, MYOD1, FGFRL1, DES, IGF1R, IGF2R, WNT11, STAT3

Set: Congenital hernia of foramen of Bochdalek
